Set: PMC8664294-elife-70992-supp2.xlsx-D Venn-p1 CHIR Down
Species: Homo sapiens
Database: Enrichr library Rummagene signatures
Study: PMC8664294
Set type: gene sets mined from supplementary tables of open-access papers
Resource: https://rummagene.com/

Labelled down (1925):
A4GALT, ABCA2, ABCA7, ABCC1, ABCC4, ABCC6, ABCD1, ABHD14A, ABHD14B, ABHD16B, ABHD17C, ABHD4, ABO, ABR, ABTB1, ACAA2, ACAD10, ACADS, ACADVL, ACER2, ACHE, ACOT11, ACSF2, ACTC1, ACTG2,
ACVR1, ACVR2B, ACY1, ADAM12, ADAM17, ADAM21, ADAM23, ADAM28, ADAM9, ADAMTS12, ADAMTS15, ADAMTS2, ADAMTS3, ADAMTS4, ADAMTS5, ADAP1, ADAR, ADCY3, ADCY4, ADCY6, ADCY7, ADCYAP1, ADD2, ADGRA3, ADGRB2,
ADGRB3, ADGRG1, ADGRG6, ADGRL1, ADORA1, ADORA2B, ADRA2A, ADSS1, AEBP1, AFF3, AGPAT3, AHNAK, AHNAK2, AIFM2, AJUBA, AK4, AK4P3, AK5, AKT2, ALCAM, ALDH1A3, ALDH2, ALDH5A1, ALDH6A1, ALOX15,
ALPK1, ALPK3, ALPL, ALS2CL, AMBRA1, AMHR2, AMIGO1, AMIGO2, AMOTL2, AMPH, AMT, ANGPT1, ANGPTL2, ANGPTL4, ANK3, ANKRA2, ANKRD1, ANKRD33B, ANKS6, ANKZF1, ANO5, ANTXR1, ANXA8, ANXA8L1, AOPEP,
AP1G2, APOA1, APOBEC3B, APOBEC3D, APOBEC3F, APOBEC3G, APOBEC3H, APOL1, APOL2, APOL3, APOL4, AQP1, ARAP1, ARAP2, ARGLU1, ARHGAP10, ARHGAP20, ARHGAP4, ARHGAP6, ARHGDIB, ARHGEF10L, ARHGEF16, ARHGEF39, ARHGEF40, ARID2,
ARID5A, ARID5B, ARL4D, ARMCX2, ARMH4, ARPIN, ARRDC2, ARRDC3, ARSA, ARSI, ARSJ, ART4, ASIC1, ASIC2, ASPHD1, ASPM, ASTN1, ATG13, ATG4D, ATL2, ATOH8, ATP10D, ATP13A3, ATP2A3, ATP6V0E2,
ATP6V1E2, ATP7A, ATP8B1, ATP8B2, ATP8B3, ATXN7L2, AXL, B3GALT2, B3GLCT, B3GNT8, B3GNT9, B4GALNT4, B4GALT1, B4GALT2, BACE1, BAG2, BAIAP2L1, BAMBI, BBS12, BBS2, BBX, BCAM, BCAP29, BCAR3, BCAS3,
BCKDHA, BCL11A, BCL3, BCL6, BCL7A, BDKRB1, BDKRB2, BDNF, BET1, BICC1, BICD1, BLVRA, BMF, BMP1, BMP10, BMP4, BMPER, BMPR1A, BMX, BNIP3L, BOC, BPNT2, BRD3, BRD3OS, BRD8,
BRINP1, BRWD1, BSDC1, BSN, BST2, BTG1, BTK, BTNL9, BUB1B-PAK6, C1QTNF5, C1QTNF6, C1R, C1S, C2CD4A, C2CD4C, C3, C7, CA11, CA12, CA8, CABCOCO1, CADM1, CALCOCO1, CALHM5, CALN1,
CAMK1D, CAMK1G, CAMK4, CAMTA1, CAPG, CAPN5, CARD11, CASP1, CBFB, CBLN2, CBR1, CBR3, CBS, CBX7, CCDC28A, CCDC28B, CCDC3, CCDC68, CCDC8, CCDC80, CCDC81, CCDC85A, CCL7, CCN4, CCND2,
CCND3, CCNDBP1, CCNO, CCPG1, CCR1, CD14, CD164, CD1D, CD24, CD248, CD300LG, CD44, CD6, CD74, CD9, CDA, CDC42EP4, CDCP1, CDH11, CDH13, CDH18, CDH24, CDH3, CDH4, CDH7,
CDH8, CDIP1, CDK14, CDKN2A, CDKN2B, CDKN2C, CDO1, CEACAM1, CEACAM5, CEACAM6, CEACAM7, CEBPB, CEBPD, CECR2, CELSR2, CEMIP, CENPV, CEP170B, CERCAM, CERKL, CERS4, CERS6, CFAP221, CFAP46, CFH,
CHD6, CHIC2, CHMP1B, CHMP4C, CHPF, CHPF2, CHST14, CHST3, CHSY3, CIB2, CITED2, CKAP4, CLCF1, CLDN1, CLDN10, CLDN11, CLDN23, CLDN4, CLDN6, CLDN7, CLEC11A, CLEC14A, CLEC3B, CLEC4E, CLIP3,
CLIP4, CLMN, CLMP, CLNS1A, CLSTN1, CLSTN2, CLSTN3, CLU, CMPK2, CNN1, CNN2, CNNM2, CNNM4, CNR1, CNTN1, CNTN3, CNTN4, COBLL1, COCH, COL11A1, COL12A1, COL16A1, COL1A1, COL1A2, COL23A1,
COL25A1, COL5A1, COL6A1, COL8A1, COLEC10, COLEC11, COLGALT2, COPZ2, COQ8A, CORO2A, COX19, CPA4, CPM, CPNE7, CPPED1, CPXM1, CPZ, CRABP1, CRABP2, CRB2, CRBN, CREB3L1, CREB3L4, CREBRF, CRHBP,
CRIPT, CRISPLD2, CROCC, CRTAC1, CRYBG1, CSDC2, CSF2RB, CSPG4, CSRNP1, CSRP1, CST3, CTDSP1, CTNNAL1, CTSC, CTSF, CTSO, CUX1, CX3CL1, CXCL12, CXCL16, CXXC4, CYB5R2, CYBA, CYBRD1, CYP26B1,
CYP27A1, CYP2U1, CYTL1, DAAM2, DACH1, DACT3, DALRD3, DBNDD2, DCAF8, DCHS1, DDIT4L, DDR1, DDX6, DDX60, DEGS1, DENND11, DENND2D, DENND4C, DENND5B, DEPTOR, DGKA, DGKK, DGLUCY, DHH, DHRS3,
DIPK1C, DISP1, DIXDC1, DKK1, DKK3, DLG3, DLG5, DLK1, DLK2, DLL4, DLX2, DMD, DMKN, DNAJB9, DNAJC18, DNASE1L1, DNASE2, DNM1, DNPH1, DOCK5, DOCK7, DOK5, DOK6, DPP7, DPY19L1,
DPYD, DPYSL3, DRAM1, DSC3, DSE, DSG2, DST, DTNB, DTX3L, DUSP1, DUSP10, DUSP5, DYRK1B, EAPP, EBF4, EDA, EDEM3, EDN3, EDNRA, EFEMP1, EFEMP2, EFHD1, EFNA1, EFNB2, EFNB3,
EFS, EGFR, EGLN1, EGR2, EHBP1L1, EHD2, EIF4EBP3, ELF4, ELFN1, ELL2, ELN, ELOVL2, ELOVL7, EMCN, EMID1, EMILIN1, EML2, EML3, EMP3, ENAM, ENO2, ENPP1, ENTPD1, EP300, EPB41,
EPDR1, EPG5, EPHB2, EPHB3, EPHB6, EPHX2, EPS8, EPSTI1, ERAP1, ERBB2, ERBB4, ERBIN, ERI1, ERLIN1, ERO1B, ERRFI1, ESX1, ETNK2, ETV1, EVA1B, EVA1C, EXOC3L2, EXOC6B, EXOSC5, EXT1,
EXTL3, F12, F2R, F2RL2, F8, FABP4, FAM117B, FAM131A, FAM131B, FAM13C, FAM156A, FAM156B, FAM167A, FAM20C, FAM241B, FAM81A, FAR2, FAT1, FAT4, FAXDC2, FBLIM1, FBLN2, FBLN5, FBN1, FBN2,
FBXL20, FBXO17, FBXO2, FBXO21, FBXO32, FBXO6, FCGBP, FERMT1, FEV, FGD1, FGF1, FGF10, FGF5, FGFBP3, FGFR3, FGFRL1, FHL1, FHL2, FIBIN, FKBP10, FKBP11, FKBP5, FLNA, FLNC, FLT1,
FMOD, FN1, FNBP1, FNDC3B, FNDC4, FOS, FOSB, FOSL2, FOXC2, FOXD1, FOXK1, FOXL1, FOXN3, FOXP4, FPGT-TNNI3K, FRAT1, FRAT2, FRMD5, FSD1, FST, FSTL1, FSTL3, FURIN, FUT8, FXYD5,
FZD2, FZD4, FZD7, FZD9, G0S2, GABARAPL1, GABARAPL3, GABBR1, GABRA2, GABRA5, GABRB3, GADD45B, GAL3ST3, GAL3ST4, GALK1, GALNT10, GALNT12, GALNT2, GALNTL6, GAMT, GAREM1, GAREM2, GARIN5A, GARRE1, GART,
GAS6, GAS7, GATA2, GATA3, GATA4, GATA5, GATA6, GBP1, GBP2, GBP3, GCC2, GCHFR, GCN1, GCNT1, GDF3, GDF6, GDF7, GFPT2, GFRA1, GGT7, GINM1, GIPC3, GJA5, GLI2, GLIPR1,
GLIPR2, GLIS2, GLT8D2, GMNN, GMPR, GNAL, GNB4, GNB5, GNG12, GNG4, GNPTAB, GOLPH3L, GPANK1, GPAT3, GPC3, GPC4, GPC6, GPER1, GPR160, GPR162, GPR176, GPR20, GPR27, GPR37, GPR85,
GPRASP1, GPRC5A, GPRC5C, GPSM1, GPSM3, GPX3, GPX7, GPX8, GRAMD4, GRB14, GREM1, GRIA1, GRIA3, GRIA4, GRIN2A, GRIN3B, GRK6, GRM8, GSDME, GSTM1, GSTM2, GSTM3, GSTM4, GSTM5, GSTT2,
GSTT2B, GUCY1A1, GUCY1B1, H1-3, H1-4, H2AZ2, H3-3A, H3-5, H4C1, H4C11, H4C12, H4C13, H4C14, H4C15, H4C16, H4C2, H4C3, H4C4, H4C5, H4C6, H4C8, H4C9, H6PD, HAAO, HACL1,
HAND1, HAND2, HAPLN3, HBEGF, HBP1, HDAC5, HDGF, HEATR6, HEG1, HELB, HEPH, HERC1, HERC3, HERC6, HERPUD1, HEY1, HEY2, HEYL, HHAT, HHIP, HHIPL1, HIBADH, HIC1, HIF3A, HIPK2,
HIVEP2, HIVEP3, HK2, HLF, HMCN2, HOOK1, HOXC6, HOXC8, HOXC9, HPSE, HS3ST2, HS6ST1, HS6ST3, HSD11B2, HSD17B11, HSPB6, HTRA1, HTRA3, HVCN1, ID1, ID2, ID3, ID4, IDO1, IDUA,
IFI27, IFI27L1, IFI27L2, IFI35, IFIT1, IFIT1B, IFIT2, IFIT3, IFITM1, IFITM2, IFITM3, IFT20, IGFBP7, IGLON5, IGSF3, IGSF9, IKZF1, IL11, IL11RA, IL13RA1, IL15, IL15RA, IL17RC, IL18R1, IL18RAP,
IL1RAP, IL1RAPL1, IL27RA, IL2RB, IL31RA, IL33, IL33R, IL4I1, IL4R, IL6ST, IL7R, IMPDH1, INA, INAFM2, ING4, INHBE, INPP5J, INPP5K, INSR, IQSEC2, IRAK3, IRF1, IRF2BP2, IRF2BPL, IRF6,
IRF7, IRF9, IRS1, ISG15, ISG20, ISYNA1, ITGA10, ITGA3, ITGA4, ITGA5, ITGAV, ITGB3, ITGB5, ITM2B, ITPRIP, ITPRIPL2, IVNS1ABP, JADE1, JADE2, JAG1, JAK3, JAKMIP2, JARID2, JDP2, JMJD8,
JMY, JPH4, JUNB, KAT6B, KAZALD1, KAZN, KCNA3, KCNE1, KCNE4, KCNG1, KCNH2, KCNH7, KCNK5, KCNMA1, KCNMB4, KCNQ2, KCNQ3, KCNQ5, KCTD11, KCTD16, KDELR3, KDM6A, KDSR, KHDC1, KHDC1L,
KHDRBS3, KHNYN, KIAA0930, KIF7, KIFC3, KIRREL1, KLF11, KLF2, KLF7, KLF9, KLHDC2, KLHDC8A, KLHL13, KLHL21, KLHL23, KLHL24, KLHL26, KLHL29, KLHL35, KLK6, KMT5C, KNDC1, KRT18, KRT19, KRT7,
KRT8, L1CAM, L3MBTL4, LAMA5, LAMB1, LAMB3, LAMP5, LARP6, LAYN, LDAF1, LDB2, LGALS1, LGALS3BP, LGMN, LGR4, LHX1, LIFR, LIMK1, LIN9, LINGO1, LIPG, LITAF, LMCD1, LMTK1, LNPK,
LOX, LOXL1, LOXL3, LPAR5, LPIN2, LRFN4, LRIG1, LRIG3, LRP1, LRP11, LRRC1, LRRC15, LRRC17, LRRC20, LRRC36, LRRC8E, LRRN1, LRRN2, LRRN4, LSAMP, LTBP1, LTBP2, LTBP3, LTBP4, LUM,
LY6E, LY6G5C, LY6H, LY75, LY75-CD302, LYL1, LYPD6B, LZTFL1, LZTS1, MAB21L2, MACROD1, MACROH2A2, MAF1, MAGEL2, MAL2, MAMDC2, MANEAL, MAP1A, MAP2, MAP3K7CL, MAPK13, MAPKAPK3, MARCHF3, MARCHF4, MARVELD1,
MARVELD2, MASP1, MAT2B, MB21D2, MBTD1, MBTPS1, MCF2L, MCM7, MCMBP, MDFI, MDFIC, MDGA2, MDP1, MEDAG, MEF2D, MEGF10, MEIS1, MEIS2, MEIS3, MEIS3P1, MEIS3P2, MELTF, MEST, METRN, METRNL,
METTL24, MFAP2, MFAP4, MFAP5, MFGE8, MFRP, MFSD2A, MGARP, MGAT3, MGAT5B, MGLL, MICAL1, MICOS10-NBL1, MINPP1, MISP3, MIXL1, MLC1, MLLT3, MLXIP, MME, MMP11, MMP16, MMP9, MMRN1, MOCS1,
MOV10, MPP2, MPPED2, MRAS, MRC2, MRGPRF, MS4A4A, MS4A4E, MSX2, MT1X, MT2A, MTARC1, MTMR1, MTURN, MTUS1, MVP, MX1, MX2, MXD1, MXI1, MXRA7, MXRA8, MYB, MYCN, MYCT1,
MYH6, MYL9, MYLIP, MYO16, MYO1C, MYO1E, MYO6, MYOM1, MYOZ2, MYOZ3, MYRF, N4BP2L1, NAAA, NAALAD2, NAB1, NAB2, NACAD, NACC2, NADK2, NALCN, NAPRT, NAT14, NAV2, NBL1, NBR1,
NCAM2, NCAPD2, NCKAP5, NCOA3, NCOA7, NCS1, NDST3, NECAB3, NECTIN3, NEDD4L, NEFL, NEFM, NEGR1, NEK7, NEMP2, NEO1, NEXN, NFASC, NFATC4, NFE2, NFE2L3, NFKBIZ, NGFR, NHERF1, NHERF2,
NHLRC1, NHS, NIBAN1, NINJ2, NIPAL1, NIPAL3, NIPAL4, NIPSNAP1, NIT2, NKAIN2, NKX2-3, NKX3-1, NKX3-2, NLRP1, NLRP3, NLRX1, NNMT, NOG, NOL3, NOMO1, NOMO2, NOMO3, NOS1AP, NOTCH2, NOTCH3,
NPAS1, NPAS2, NPAT, NPNT, NPPB, NPR2, NPR3, NPTX1, NPTX2, NQO2, NR1D2, NR2F1, NR3C1, NRCAM, NRG1, NRG3, NRK, NSG1, NSUN5, NSUN5P2, NT5C, NTF3, NTM, NTN4, NTPCR,
NTRK2, NUMBL, NUP210, NUP62CL, NYNRIN, OAS2, OBSL1, OCA2, ODAD1, ODAD3, OIT3, OLFM2, OLR1, OPLAH, OPRD1, ORAI3, OSBPL5, OSBPL6, OSGIN2, OTUD1, OTULINL, OXCT1, P2RY1, P2RY6, P3H3,
P3H4, P4HA1, P4HA2, P4HA3, P4HTM, PACS1, PAFAH2, PAIP2, PAK6, PALLD, PAN2, PAPPA, PAPSS1, PAPSS2, PAQR8, PARD3, PARM1, PARP10, PARP12, PARP14, PARP9, PBX1, PBXIP1, PCDH10, PCDH11X,
PCDH11Y, PCDH18, PCDH7, PCDH9, PCDHGC3, PCK2, PCMTD1, PCMTD2, PCNX1, PCOLCE, PCOLCE2, PCSK1N, PCSK9, PCYT1B, PDCD1LG2, PDCD4, PDE11A, PDE1B, PDE1C, PDE3A, PDE3B, PDE4A, PDE4DIP, PDE6B, PDE7B,
PDE9A, PDGFA, PDGFC, PDGFRA, PDGFRB, PDK2, PDK4, PDLIM1, PDLIM2, PDLIM3, PDLIM4, PDLIM7, PDZD2, PELI2, PERP, PEX2, PFKFB3, PFKP, PHF12, PHKA1, PHLDB1, PHTF2, PHYHD1, PIANP, PID1,
PIH1D1, PIK3AP1, PIK3IP1, PINK1, PIP4K2C, PIP5K1C, PITPNM1, PITX1, PIWIL2, PKDCC, PKIB, PKP2, PLA2G4A, PLA2G5, PLA2R1, PLAAT3, PLAC8, PLAT, PLAU, PLAUR, PLCB2, PLCD1, PLCD3, PLCE1, PLCL1,
PLD1, PLD3, PLEKHA4, PLEKHA6, PLEKHG4, PLEKHM3, PLOD1, PLP2, PLPP4, PLPP6, PLPPR3, PLSCR1, PLSCR4, PLVAP, PLXDC2, PLXNA1, PLXNA3, PLXNA4, PMEPA1, PMM1, PNMA2, PNMA3, PNMA8A, PNMA8B, PNMA8C,
PNRC1, PODXL2, POGK, POGLUT3, POLD4, POMGNT1, POMGNT2, POSTN, PPARG, PPFIA3, PPM1D, PPP1R14C, PPP1R3B, PPP1R3C, PPP2R3B, PRDM16, PRDX1, PRELP, PRICKLE1, PRICKLE2, PRKCD, PRKCQ, PRKD1, PRKG1, PRLR,
PROCR, PROM1, PROSER2, PRPF40B, PRR15, PRR16, PRR7, PRRT3, PRRX2, PRSS35, PRX, PSG1, PSG3, PSG4, PSG6, PSG7, PSG8, PSG9, PSMB8, PSMB9, PSME1, PSRC1, PTGER3, PTGES, PTGFR,
PTGFRN, PTGIS, PTGS2, PTH1R, PTK7, PTN, PTPN22, PTPN5, PTPRB, PTPRD, PTPRF, PTPRG, PTPRJ, PTPRN, PTPRS, PTPRU, PTTG1, PTTG2, PTTG3P, PTX3, PUS7, PXYLP1, PYCARD, PYCR1, QPRT,
QSOX1, RAB11FIP1, RAB34, RAB38, RAB3B, RAB40A, RAB40AL, RAB40B, RACGAP1, RADIL, RAET1E, RAET1G, RAET1L, RAI2, RAMP2, RARB, RARRES2, RASGEF1A, RASGEF1B, RASGRF2, RASL10A, RASL10B, RASSF8, RAVER2, RB1CC1,
RBL2, RCAN3, RCC2, RCN3, RELN, RETREG3, RFLNA, RFTN1, RFX5, RGL3, RGMA, RGS1, RGS4, RGS6, RGS9, RHBDL3, RHOBTB3, RHOD, RHOF, RIBC1, RICTOR, RILP, RILPL2, RIN1, RIN2,
RIPK3, RIPK4, RIPOR2, RMI2, RMND5A, RNASEL, RND1, RND2, RND3, RNF135, RNF150, ROM1, ROR1, RP1, RPGR, RPH3AL, RPRD1A, RPS6KA5, RRAS, RSBN1L, RSPO4, RUNDC3A, RUNX1, RUNX1T1, RUNX2,
RXRB, S100A13, S1PR3, S1PR5, SACK1B, SALL2, SAMD11, SAMD12, SAMSN1, SAPCD2, SARDH, SASH1, SATB1, SBK1, SC5D, SCAMP1, SCARA3, SCARF2, SCG2, SCG5, SCGB1A1, SCRN2, SCUBE3, SDC2, SDC3,
SDC4, SDK2, SELENBP1, SEMA3A, SEMA3C, SEMA3F, SEMA4B, SEMA4D, SEMA4F, SEMA5A, SEMA5B, SEPSECS, SEPTIN4, SERINC3, SERPINA5, SERPINB1, SERPINB6, SERPINB7, SERPINB9, SERPINE1, SERPINE2, SERPINF1, SERPING1, SERTAD1, SERTAD4,
SERTM1, SERTM2, SETD6, SEZ6L2, SFMBT1, SFRP1, SGK1, SGMS2, SGPL1, SGSM1, SH2B2, SH2D4A, SH3BP4, SH3GL3, SHFL, SHISA4, SHISA5, SHROOM2, SIDT1, SIGIRR, SIGLEC10, SIGLEC11, SIGLEC16, SIN3A, SINHCAF,
SIPA1L1, SIRPA, SIX4, SKIDA1, SKIL, SLA, SLC10A4, SLC12A8, SLC16A3, SLC16A4, SLC16A5, SLC1A3, SLC1A4, SLC20A2, SLC22A15, SLC22A17, SLC22A3, SLC22A4, SLC22A5, SLC25A11, SLC25A20, SLC25A30, SLC28A3, SLC29A3, SLC2A10,
SLC2A12, SLC2A14, SLC2A3, SLC2A5, SLC2A9, SLC30A3, SLC30A4, SLC35D1, SLC35F2, SLC38A2, SLC38A9, SLC39A14, SLC39A6, SLC44A5, SLC45A3, SLC45A4, SLC46A3, SLC47A1, SLC47A2, SLC4A3, SLC4A4, SLC4A8, SLC67A1, SLC68A1, SLC6A6,
SLC6A9, SLC7A1, SLC7A11, SLC7A2, SLC7A3, SLC7A4, SLC7A5, SLC9A3, SLC9A9, SLC9D1, SLCO2A1, SLCO3A1, SLFN11, SLFN13, SLFN5, SLIT2, SLIT3, SLITRK1, SLITRK5, SLPI, SLU7, SMAD3, SMAD6, SMAD7, SMAD9,
SMARCD3, SMIM10, SMIM10L2A, SMIM10L2B, SMIM14, SMIM3, SMO, SMTNL2, SNAI2, SNAPC5, SNRK, SNX18, SNX27, SORCS1, SORCS2, SORD, SORL1, SORT1, SOS2, SOX8, SOX9, SPATA20, SPCS3, SPECC1, SPEF2,
SPEG, SPG11, SPHK1, SPOCD1, SPOCK2, SPON1, SPON2, SPP1, SPRED2, SPRY2, SPSB1, SPSB4, SPTBN1, SPTLC3, SPX, SRGN, SSBP2, SSH3, SSTR1, ST3GAL6, ST6GAL1, ST8SIA6, STAR, STARD13, STAT2,
STAT6, STBD1, STC2, STEAP3, STING1, STK17B, STK24, STK38L, STK40, STMN2, STMN3, STON1, STON1-GTF2A1L, STOX2, STRA6, STX5, STXBP6, STYK1, SULF1, SULT1A1, SULT1A2, SULT1A3, SULT1A4, SULT1C3, SULT1C4,
SUN2, SURF1, SURF2, SUSD1, SUSD2, SUSD4, SUSD5, SV2A, SV2C, SVEP1, SWI5, SYDE1, SYN1, SYNDIG1, SYNE1, SYNGR1, SYNGR3, SYNPO, SYNPO2, SYT10, SYT14, SYTL2, SYTL5, SYVN1, TACR1,
TAF10, TAF4B, TAF8, TAGLN, TAGLN2, TANC2, TAP1, TAP2, TAPBP, TBC1D15, TBX18, TBX2, TBXA2R, TCEAL7, TCF21, TCIRG1, TCP11L2, TCTN1, TEAD3, TEK, TENM2, TENM3, TENT5A, TENT5B, TESC,
TESK2, TEX15, TFDP2, TFEB, TFPI, TFPI2, TGFB1, TGFB1I1, TGFB2, TGFBI, TGFBR1, TGIF2, THBS2, THBS3, THBS4, THEM6, THSD4, THSD7B, THYN1, TINAGL1, TINF2, TIPARP, TLE1, TLE2, TLE6,
TM6SF1, TMC7, TMC8, TMCC3, TMCO4, TMCO6, TMED7, TMED7-TICAM2, TMEM100, TMEM107, TMEM108, TMEM119, TMEM121, TMEM121B, TMEM163, TMEM200B, TMEM204, TMEM221, TMEM223, TMEM243, TMEM245, TMEM26, TMEM273, TMEM35A, TMEM35B,
TMEM47, TMEM54, TMEM59, TMEM64, TMEM86A, TMEM8B, TMOD1, TMTC1, TNC, TNFAIP2, TNFRSF10A, TNFRSF10B, TNFRSF10C, TNFRSF10D, TNFRSF12A, TNFRSF1B, TNFRSF21, TNFRSF8, TNFSF10, TNFSF15, TNIK, TNIP3, TNNI3K, TNS1, TNS3,
TOM1L1, TOP2A, TOR4A, TPD52L1, TPM1, TPM2, TPPP3, TPST1, TRABD2B, TRANK1, TRH, TRIB1, TRIL, TRIM14, TRIM25, TRIM34, TRIM38, TRIM47, TRIM62, TRIM69, TRIM8, TRIP6, TRNP1, TRPC4, TRPV2,
TSC22D1, TSC22D3, TSPAN11, TSPAN31, TSPAN33, TSPAN7, TSPYL2, TTC33, TUB, TUBA8, TUFT1, TWIST2, TXNRD1, TXNRD3, TYRP1, TYSND1, UAP1, UBA7, UBALD1, UBALD2, UBASH3B, UBE2H, UBE2L6, UBL7, UCHL1,
UCP2, UGT3A1, UGT3A2, ULK2, UNC13A, UNC5C, UNC5D, UNKL, USP11, USP18, USP19, USP25, USP41P, USP43, USP53, VANGL2, VASN, VAT1L, VAX1, VCL, VDR, VEGFA, VEGFC, VGLL3, VMO1,
VPS13C, VSIG10, VTN, VWA1, VWA5A, VXN, WBP1L, WDR45, WDR48, WEE1, WIPI2, WNK4, WNT11, WNT5B, WRN, WWTR1, XKR5, YAF2, YAP1, YBX3, YIPF4, YIPF5, YPEL3, ZBED6, ZBTB16,
ZBTB20, ZBTB42, ZBTB8A, ZDBF2, ZDHHC15, ZDHHC22, ZER1, ZFAND4, ZFP14, ZFP42, ZFPM2, ZFYVE9, ZHX2, ZKSCAN7, ZMIZ1, ZNF217, ZNF365, ZNF395, ZNF467, ZNF618, ZNF646, ZNF852, ZNF853, ZNFX1, ZSWIM4
